Wolff-Parkinson-White syndrome
Homo sapiens, GenCC gene-disease validity submissions

Identifier: MONDO:0008685

Genes (1):
- PRKAG2 (protein kinase AMP-activated non-catalytic subunit gamma 2): strong (autosomal dominant, Genomics England PanelApp); strong (autosomal dominant, Labcorp Genetics (formerly Invitae)) PMID:11407343 PMID:11827995
